Organism: Escherichia coli K-12
Source: Gene Ontology annotations
Aspect: molecular function
Evidence codes: IBA biological aspect of ancestor; IDA direct assay; IEA electronic annotation

Genes annotated directly (2):
- ygiF (inorganic triphosphatase): enables, IDA PMID:22984449; IEA; IBA
- ppa (inorganic pyrophosphatase): enables, IDA PMID:5329747

GO term: inorganic triphosphate phosphatase activity
Catalysis of the reaction: H2O + inorganic triphosphate = diphosphate + phosphate.
Identifier: GO:0050355
Synonyms: tripolyphosphatase activity
Parent terms: is a pyrophosphatase activity
